# opioid receptor binding

Organism: Macaca mulatta
Source: Gene Ontology annotations
Aspect: molecular function
Evidence codes: IBA biological aspect of ancestor; IEA electronic annotation

Binding to an opioid receptor.

Genes annotated directly (4):
- NPFFR2 (neuropeptide FF receptor 2): enables, IEA
- PDYN (prodynorphin): enables, IBA
- PENK (proenkephalin): enables, IBA
- PNOC (prepronociceptin): enables, IBA

Further genes annotated to more specific terms (1):
- GNAO1 (G protein subunit alpha o1)

Identifier: GO:0031628
Parent terms: is a G protein-coupled receptor binding
Child terms with annotated genes: mu-type opioid receptor binding (1)
